Structure: ABplappp
Species: Caenorhabditis elegans
Database: WormBase anatomy annotations
Description: embryonic cell
Identifier: WBbt:0006470
Parent terms: is a embryonic cell

Genes expressed here (5):
- egl-18 (Putative transcription factor egl-18): WBPaper00004833
- ten-1 (EGF-like domain-containing protein;Teneurin-1;Tox-GHH domain-containing protein): WBPaper00025239
- hlh-2 (Helix-loop-helix protein hlh-2): WBPaper00002826
- elt-6 (Transcription factor elt-6): WBPaper00004833
- hcp-3 (Histone H3-like centromeric protein hcp-3): uncertain, WBPaper00005281

Genes expressed here: WBPaper00040986 (34):
tbx-11, eef-1A.1, sdz-28, ref-1, B0310.2, myrf-2, C25D7.10, F16B12.6, nob-1, hsp-3, lin-13, aptf-4, pes-1, lsy-27, cnd-1, isw-1, swsn-7, dsl-1, rbm-26, die-1, T22C8.3, fkh-4, mml-1, mep-1, pax-3,
egl-27, ZK185.1, nfyb-1, skr-8, tlp-1, attf-2, hlh-26, hmg-1.2, sdc-2
